Organism: Canis lupus familiaris
Source: Gene Ontology annotations
Aspect: biological process
Evidence codes: IBA biological aspect of ancestor

Genes annotated directly: involved in, IBA (4):
- FILIP1L (filamin A interacting protein 1 like)
- LUZP1 (leucine zipper protein 1)
- FILIP1 (filamin A interacting protein 1)
- CTTNBP2NL (CTTNBP2 N-terminal like)

Further genes annotated to more specific terms (1):
USH1C

GO term: protein localization to actin cytoskeleton
A process in which a protein is transported to, or maintained in, the location of an actin cytoskeleton.
Identifier: GO:1903119
Synonyms: protein localisation in actin cytoskeleton; protein localisation to actin cytoskeleton; protein localization in actin cytoskeleton
Parent terms: is a protein localization to cytoskeleton
Child terms with annotated genes: protein localization to microvillus (1)
